Compound: MK-3903
Species: Homo sapiens
Database: Probes & Drugs

Targets (8):
- PRKAA2 (protein kinase AMP-activated catalytic subunit alpha 2): cellular pActivity 8.1
- PRKAG1 (protein kinase AMP-activated non-catalytic subunit gamma 1): cellular pActivity 8.1
- PRKAG3 (protein kinase AMP-activated non-catalytic subunit gamma 3): cellular pActivity 7.46
- PRKAB2 (protein kinase AMP-activated non-catalytic subunit beta 2): cellular pActivity 6.93
- PRKAG2 (protein kinase AMP-activated non-catalytic subunit gamma 2): cellular pActivity 6.93
- PRKAA1 (protein kinase AMP-activated catalytic subunit alpha 1): cellular pActivity 6.93
- PRKAB1 (protein kinase AMP-activated non-catalytic subunit beta 1): cellular pActivity 8.1
- TFDP2 (transcription factor Dp-2): biochemical pActivity 5.75
